Set: galactosyltransferase activity
Species: Homo sapiens
Database: Harmonizome dataset GO Molecular Function Annotations 2023
Description: Catalysis of the transfer of a galactosyl group to an acceptor molecule, typically another carbohydrate or a lipid. (Gene Ontology, GO_0008378)
Link: http://amigo.geneontology.org/amigo/term/GO:0008378
Set type: molecular function
Association: gene-molecular function associations from curated gene annotations
Measurement: association by literature curation

Genes (11):
- B4GALT6 (beta-1,4-galactosyltransferase 6)
- B4GALT5 (beta-1,4-galactosyltransferase 5)
- A4GALT (alpha 1,4-galactosyltransferase (P1PK blood group))
- B4GALT7 (beta-1,4-galactosyltransferase 7)
- B4GALT3 (beta-1,4-galactosyltransferase 3)
- B3GNT1
- B3GALT6 (beta-1,3-galactosyltransferase 6)
- B4GALT1 (beta-1,4-galactosyltransferase 1)
- A3GALT2 (alpha 1,3-galactosyltransferase 2)
- B4GALT4 (beta-1,4-galactosyltransferase 4)
- B4GALT2 (beta-1,4-galactosyltransferase 2)
